Organism: Mus musculus
Source: Alliance of Genome Resources curated wild-type expression (part 2 of 2)
Aspect: anatomical structure

Genes expressed here, continued:
- Ebf3: (TS19, RNA in situ) PMID:26238476; (TS17, RNA in situ) PMID:26238476
- Gpx2 (glutathione peroxidase 2): (TS17, RNA in situ) PMID:21323725; (TS19, RNA in situ) PMID:21323725
- Thap11: (TS19, RNA in situ) PMID:26238476; (TS17, RNA in situ) PMID:26238476
- Mpnd: (TS17, RNA in situ) PMID:26238476; (TS19, RNA in situ) PMID:26238476
- Mecom: (TS17, RNA in situ) PMID:9256345; (TS15, RNA in situ) PMID:9256345; 1 more
- Ntf3: (TS19, knock-in reporter) PMID:8982156; (TS17, knock-in reporter) PMID:8982156
- Mecp2: (TS17, RNA in situ) PMID:15780747
- Psip1: (TS19, RNA in situ) PMID:28384324
- Zfp462: (TS19, RNA in situ) PMID:17207666; (TS17, RNA in situ) PMID:17207666; 1 more
- Efna1: (TS17, RNA in situ) PMID:26238476; (TS17, RNA in situ) PMID:16466970; 3 more
- Polr2k: (TS19, RNA in situ) PMID:26238476; (TS17, RNA in situ) PMID:26238476
- Mterf4: (TS19, RNA in situ) PMID:22214595; (TS17, RNA in situ) PMID:22214595
- Hdac1: (TS19, RNA in situ) PMID:20979029; (TS16, RNA in situ) PMID:20979029
- Alx4: (TS17, RNA in situ) PMID:29729398; (TS17, RNA in situ) PMID:16039644; 8 more
- Kmt2c: (TS19, RNA in situ) PMID:16459028
- Tmeff1: (TS19, RNA in situ) PMID:11404089
- Hoxa11: (TS19, RNA in situ) PMID:7789268; (TS19, RNA in situ) PMID:9342041; 14 more
- Shroom3: (TS17, RNA in situ) PMID:26238476; (TS19, RNA in situ) PMID:26238476
- Ptpa: (TS19, RNA in situ) PMID:26238476; (TS17, RNA in situ) PMID:26238476
- Sost: (TS19, knock-in reporter) PMID:23994639; (TS15, knock-in reporter) PMID:23994639; 1 more
- Foxp1: (TS19, RT-PCR) PMID:15944189
- Bcor: (TS19, RNA in situ) PMID:17344103
- Ctbp2: (TS17, knock-in reporter) PMID:12101226
- Dnm3os: (TS19, RNA in situ) PMID:15885504; (TS17, RNA in situ) PMID:15885504; 2 more
- Dmbx1: (TS18, RNA in situ) PMID:12111214
- En1 (engrailed 1): (TS17, RNA in situ) PMID:11336496; (TS15, immunohistochemistry) PMID:1680044
- Igfbp5 (insulin-like growth factor binding protein 5): (TS17, RNA in situ) PMID:10926090; (TS19, RNA in situ) PMID:10926090; 1 more
- Gpx4: (TS17, RNA in situ) PMID:16458079; (TS15, RNA in situ) PMID:16458079
- Hgs: (TS15, RNA in situ) PMID:37573008; (TS19, RNA in situ) PMID:37573008; 1 more
- Nbl1 (NBL1, DAN family BMP antagonist): (TS17, RNA in situ) PMID:9831647
- Msc: (TS15, RNA in situ) PMID:25220152; (TS19, RNA in situ) PMID:9767165
- Fgf8: (TS16, RNA in situ) PMID:7583127; (TS15, RNA in situ) PMID:7583127; 13 more
- Lhx9: (TS19, RNA in situ) PMID:26220830; (TS19, RNA in situ) PMID:35247020; 5 more
- Zfp62: (TS15, RNA in situ) PMID:8808410; (TS18, RNA in situ) PMID:8808410
- Flnb: (TS17, knock-in reporter) PMID:17635842
- Svep1: (TS19, RNA in situ) PMID:26238476; (TS17, RT-PCR) PMID:26238476; 1 more
- Fzd1: (TS17, RNA in situ) PMID:35831952; (TS17, RNA in situ) PMID:10559494; 2 more
- Slc8b1: (TS17, RNA in situ) PMID:26238476; (TS19, RNA in situ) PMID:26238476
- Bhlha9: (TS17, knock-in reporter) PMID:24852374
- Fgf7: (TS18, RNA in situ) PMID:8186145
- Hsd17b7: (TS17, RNA in situ) PMID:12829805
- Lnpk: (TS17, RT-PCR) PMID:22872084
- Scx: (TS19, RNA in situ) PMID:15261831
- Fzd8: (TS15, RNA in situ) PMID:35831952; (TS19, RNA in situ) PMID:35831952; 1 more
- Eya4: (TS19, RNA in situ) PMID:9887327; (TS17, RNA in situ) PMID:9887327
- Pecam1: (TS19, immunohistochemistry) PMID:23187127; (TS19, immunohistochemistry) PMID:19776009
- Egfl6: (TS19, RNA in situ) PMID:11044626
- Grem1: (TS18, RNA in situ) PMID:23382810; (TS18, RNA in situ) PMID:20962035; 17 more
- Hoxa9: (TS19, RNA in situ) PMID:26633036
- Gas1: (TS14, RNA in situ) PMID:11231094; (TS15, RNA in situ) PMID:11231094; 3 more
- Unc5b: (TS19, RNA in situ) PMID:12351186
- Cntfr: (TS17, RNA in situ) PMID:26238476; (TS17, RT-PCR) PMID:26238476; 1 more
- Pax1: (TS16, RNA in situ) PMID:7607069; (TS19, RNA in situ) PMID:26238476; 8 more
- Carm1: (TS17, RNA in situ) PMID:19598128
- Zic3: (TS19, RNA in situ) PMID:26238476; (TS17, RNA in situ) PMID:26238476
- Abcg1: (TS19, RNA in situ) PMID:15319426
- Rbm24: (TS19, immunohistochemistry) PMID:25217815
- Srp19: (TS17, RNA in situ) PMID:26238476; (TS19, RNA in situ) PMID:26238476
- Evx1: (TS19, RNA in situ) PMID:10021340
- Ranbp1: (TS17, RT-PCR) PMID:14614146; (TS17, immunohistochemistry) PMID:14614146
- Ednrb: (TS19, RNA in situ) PMID:26238476; (TS19, RNA in situ) PMID:21156168
- Gli2: (TS19, RNA in situ) PMID:9438426; (TS19, RNA in situ) PMID:9671585; 3 more
- Irx2 (Iroquois homeobox 2): (TS19, RNA in situ) PMID:20408909
- Rspo1: (TS16, RNA in situ) PMID:14732490; (TS18, RNA in situ) PMID:14732490
- Tmem119: (TS15, RNA in situ) PMID:20025746
- S1pr3: (TS15, RNA in situ) PMID:18924241
- Tbx15: (TS19, RNA in situ) PMID:15652702; (TS19, RNA in situ) PMID:9693034; 5 more
- Il17b: (TS19, RT-PCR) PMID:15596145; (TS17, RT-PCR) PMID:15596145
- Mir3099: (TS15, RNA in situ) PMID:21466694
- Chmp6: (TS15, RNA in situ) PMID:37573008; (TS19, RNA in situ) PMID:37573008; 1 more
- Rnu11: (TS17, RNA in situ) PMID:25492806; (TS15, RNA in situ) PMID:25492806
- Igf2: (TS17, RT-PCR) PMID:1374351; (TS19, RT-PCR) PMID:1374351; 1 more
- Sdc2: (TS17, immunohistochemistry) PMID:10433923
- Zmiz1: (TS17, RNA in situ) PMID:26238476; (TS17, RNA in situ) PMID:18053775; 1 more
- Tcf7: (TS15, RNA in situ) PMID:8223271
- Bcl11b: (TS17, RNA in situ) PMID:15465497
- Cobll1: (TS17, RNA in situ) PMID:26238476; (TS19, RNA in situ) PMID:26238476
- Arl13b (ADP-ribosylation factor-like 13B): (TS17, immunohistochemistry) PMID:30301781
- Dhx15: (TS17, immunohistochemistry) PMID:34654883
- Tbx4: (TS19, RNA in situ) PMID:24347445; (TS19, RNA in situ) PMID:21932311; 10 more
- Mup1: (TS17, RNA in situ) PMID:20510229; (TS17, RNA in situ) PMID:21156168; 1 more
- Hoxd8: (TS17, RT-PCR) PMID:22872084
- En2 (engrailed 2): (TS15, immunohistochemistry) PMID:1680044
- Sema6d: (TS17, RNA in situ) PMID:14977921
- Ptk7: (TS16, RNA in situ) PMID:15019986; (TS19, RNA in situ) PMID:15019986
- Cyyr1: (TS17, RNA in situ) PMID:26238476; (TS19, RNA in situ) PMID:26238476
- Hnrnpu: (TS14, RNA in situ) PMID:14613977; (TS15, RNA in situ) PMID:14613977
- Boc: (TS17, RNA in situ) PMID:21664576
- Fat1: (TS16, RNA in situ) PMID:10741417; (TS19, RNA in situ) PMID:10741417
- Enah: (TS17, RNA in situ) PMID:10069337
- Pax7: (TS17, RNA in situ) PMID:10079229; (TS17, RT-PCR) PMID:14614146; 1 more
- Tubb3: (TS15, immunohistochemistry) PMID:26453396; (TS19, immunohistochemistry) PMID:23271560
- Pkdcc: (TS17, RNA in situ) PMID:26238476; (TS19, RNA in situ) PMID:26238476
- Atf1: (TS17, RNA in situ) PMID:29445242
- Fzd5: (TS17, RNA in situ) PMID:35831952; (TS19, RNA in situ) PMID:35831952
- Hey1: (TS17, RNA in situ) PMID:10415358; (TS19, RNA in situ) PMID:10415358
- Cdk6: (TS17, RNA in situ) PMID:26238476; (TS17, RT-PCR) PMID:26238476; 1 more
- Hes6: (TS19, RNA in situ) PMID:10906477; (TS19, RNA in situ) PMID:11044617; 2 more
- Zfp385b: (TS17, RNA in situ) PMID:26755636
- Itga4: (TS18, immunohistochemistry) PMID:9758701
- Neo1: (TS19, western) PMID:22275192
- Smug1: (TS19, RNA in situ) PMID:26238476; (TS17, RNA in situ) PMID:26238476
- Nedd9 (neural precursor cell expressed, developmentally down-regulated gene 9): (TS17, western) PMID:18282814
- Zmiz2: (TS15, RNA in situ) PMID:18053775
- Septin5: (TS17, RT-PCR) PMID:14614146; (TS17, immunohistochemistry) PMID:14614146
- Ppp1r2: (TS17, RNA in situ) PMID:26238476; (TS19, RNA in situ) PMID:26238476
- Pax3: (TS17, immunohistochemistry) PMID:17592144; (TS16, RNA in situ) PMID:11071760; 15 more
- Mbtd1: (TS19, RT-PCR) PMID:21252303
- Trp63: (TS15, RNA in situ) PMID:21042780; (TS17, RT-PCR) PMID:26690418; 1 more
- Cyp26a1: (TS19, RNA in situ) PMID:9250660; (TS17, RNA in situ) PMID:9250660; 1 more
- Dlx5: (TS15, RNA in situ) PMID:34254395; (TS19, RNA in situ) PMID:34254395; 1 more
- Hoxd9: (TS15, RNA in situ) PMID:11566859; (TS15, RNA in situ) PMID:34254395; 8 more
- Lrrk2: (TS17, RNA in situ) PMID:20403420
- Aldh1a2: (TS15, RNA in situ) PMID:33560225; (TS19, RT-PCR) PMID:15944189; 3 more
- Hmgcr: (TS17, RNA in situ) PMID:12829805
- Tshz1: (TS14, RNA in situ) PMID:11668608
- Glis1: (TS19, RNA in situ) PMID:12385751; (TS17, RNA in situ) PMID:12385751
- Ate1: (TS17, RNA in situ) PMID:12098698
- Ess2: (TS17, RT-PCR) PMID:14614146
- Sfrp2: (TS17, RNA in situ) PMID:19185060; (TS17, RNA in situ) PMID:9853965; 4 more
- Prmt1: (TS15, knock-in reporter) PMID:10848611
- Skil (SKI-like proto-oncogene): (TS19, RNA in situ) PMID:12435627
- Cd302: (TS17, RNA in situ) PMID:26238476; (TS19, RNA in situ) PMID:26238476
- Vps26b: (TS19, RNA in situ) PMID:16190980; (TS17, RNA in situ) PMID:16190980
- Unc5d: (TS19, RNA in situ) PMID:12351186
- Tenm4: (TS19, RT-PCR) PMID:15944189
- Cad: (TS17, RNA in situ) PMID:22692683
- Bcl11a: (TS17, RNA in situ) PMID:15465497
- Fibin: (TS16, RT-PCR) PMID:21615908; (TS15, RNA in situ) PMID:17196583; 2 more
- Sdc1: (TS19, immunohistochemistry) PMID:18776145
- Epha7: (TS19, RNA in situ) PMID:21156168; (TS15, RNA in situ) PMID:11403717
- Ist1: (TS15, RNA in situ) PMID:37573008; (TS19, RNA in situ) PMID:37573008; 1 more
- Dmd: (TS19, RNA in situ) PMID:21156168
- Wnt3a: (TS15, RNA in situ) PMID:35831952; (TS19, RNA in situ) PMID:35831952
- Or2h1: (TS17, RNA in situ) PMID:26238476; (TS19, RNA in situ) PMID:26238476
- Ltbp1: (TS19, RNA in situ) PMID:26238476; (TS17, RNA in situ) PMID:26238476; 1 more
- Ndnf: (TS17, RT-PCR) PMID:26238476; (TS19, RNA in situ) PMID:26238476; 1 more
- Creb5 (cAMP responsive element binding protein 5): (TS19, RNA in situ) PMID:26238476; (TS17, RNA in situ) PMID:26238476
- Osr1: (TS17, RNA in situ) PMID:26238476; (TS17, RNA in situ) PMID:10473132; 6 more
- Sema3a: (TS14, RNA in situ) PMID:42281473; (TS15, RNA in situ) PMID:11830568; 4 more
- Nrk: (TS19, RT-PCR) PMID:10559491
- Wnt9a: (TS17, RNA in situ) PMID:35831952; (TS19, RNA in situ) PMID:35831952
- Eya3: (TS17, RNA in situ) PMID:9006082
- Vps4a (vacuolar protein sorting 4A): (TS17, RNA in situ) PMID:37573008; (TS15, RNA in situ) PMID:37573008; 1 more
- Sox4: (TS19, RNA in situ) PMID:26238476; (TS17, RNA in situ) PMID:26238476
- Bmp4: (TS19, knock-in reporter) PMID:24052814; (TS19, RNA in situ) PMID:19422820; 8 more
- Reck: (TS19, RNA in situ) PMID:23213437
- Map3k20: (TS15, RNA in situ) PMID:26755636; (TS17, RNA in situ) PMID:26755636; 1 more
- Irx5: (TS19, RNA in situ) PMID:20408909; (TS17, RNA in situ) PMID:10704856; 4 more
- Hoxa5: (TS17, RNA in situ) PMID:10030592
- Fzd7 (frizzled class receptor 7): (TS19, RNA in situ) PMID:35831952; (TS15, RNA in situ) PMID:35831952; 1 more
- Sema5a: (TS18, RNA in situ) PMID:8817451
- Wnt5a: (TS17, northern) PMID:2279700; (TS15, RNA in situ) PMID:35831952; 3 more
- Ski: (TS19, RNA in situ) PMID:12435627
- Sostdc1: (TS17, knock-in reporter) PMID:23994639; (TS19, knock-in reporter) PMID:23994639
- Mef2a: (TS19, immunohistochemistry) PMID:8817457
- Hdac3: (TS19, RNA in situ) PMID:20979029
- Pdgfra (platelet derived growth factor receptor, alpha polypeptide): (TS19, RNA in situ) PMID:1451656; (TS17, immunohistochemistry) PMID:9199674
- Slit3: (TS19, RNA in situ) PMID:10433822
- Slit2 (slit guidance ligand 2): (TS17, RNA in situ) PMID:10349621
- Mbnl2: (TS15, RNA in situ) PMID:12915312
- Six1: (TS19, RNA in situ) PMID:7720577; (TS17, RNA in situ) PMID:7720577; 1 more
- Met: (TS16, RNA in situ) PMID:8681797; (TS15, RNA in situ) PMID:8681797; 7 more
- Id3: (TS17, RNA in situ) PMID:26238476; (TS19, RNA in situ) PMID:26238476
- Hoxd13 (homeobox D13): (TS15, RNA in situ) PMID:9834182; (TS15, RNA in situ) PMID:1685889; 36 more
- Sulf1: (TS19, RNA in situ) PMID:17593974; (TS19, RNA in situ) PMID:26238476; 3 more
- Mmp17: (TS19, knock-in reporter) PMID:28926609; (TS17, knock-in reporter) PMID:28926609; 1 more
- Ndc1: (TS19, RNA in situ) PMID:26238476; (TS17, RNA in situ) PMID:26238476
- Rybp (RING1 and YY1 binding protein): (TS14, RNA in situ) PMID:10369680; (TS15, RNA in situ) PMID:10369680
- Haghl: (TS17, RNA in situ) PMID:26238476; (TS19, RNA in situ) PMID:26238476
- Spry1: (TS19, RNA in situ) PMID:10498682; (TS15, RNA in situ) PMID:10498682
- Wnt10a: (TS17, RNA in situ) PMID:35831952; (TS19, RNA in situ) PMID:35831952; 1 more
- Trmt2a: (TS17, RNA in situ) PMID:14614146; (TS17, RT-PCR) PMID:14614146
- Atp6v1g3: (TS19, RNA in situ) PMID:26238476
- Chrng: (TS19, RNA in situ) PMID:18252226
- Cep164: (TS15, knock-in reporter) PMID:31990917; (TS17, knock-in reporter) PMID:31990917
- Hoxa13: (TS18, RNA in situ) PMID:8099045; (TS19, RNA in situ) PMID:23553814; 12 more
- Lum: (TS19, RNA in situ) PMID:26238476
- Dennd1a (DENN domain containing 1A): (TS15, RNA in situ) PMID:30884041
- Fbxo8: (TS19, RNA in situ) PMID:26238476; (TS17, RNA in situ) PMID:26238476; 1 more
- Dlx1: (TS17, RNA in situ) PMID:20510229
- Zfp64: (TS19, RNA in situ) PMID:26238476; (TS17, RNA in situ) PMID:26238476
- Cldn5: (TS17, RT-PCR) PMID:14614146
- D16Ertd472e: (TS17, RNA in situ) PMID:26238476; (TS19, RNA in situ) PMID:26238476
- Ephb4: (TS15, RNA in situ) PMID:11403717
- Hoxb5: (TS17, immunohistochemistry) PMID:1353982; (TS16, immunohistochemistry) PMID:1353982; 1 more
- Hoxb4: (TS19, RNA in situ) PMID:26238476; (TS17, RNA in situ) PMID:26238476
- Cxxc4: (TS19, RNA in situ) PMID:26238476; (TS17, RNA in situ) PMID:26238476
- Ehd1: (TS17, RNA in situ) PMID:10395801
- Suz12 (SUZ12 polycomb repressive complex 2 subunit): (TS19, RNA in situ) PMID:24711647
- Vps37a: (TS15, RNA in situ) PMID:37573008; (TS17, RNA in situ) PMID:37573008; 1 more
- Hoxa10: (TS19, RNA in situ) PMID:8099045; (TS19, RNA in situ) PMID:26633036; 5 more
- Chrnb1: (TS19, RNA in situ) PMID:18252226
- Pdlim7: (TS19, knock-in reporter) PMID:24278323; (TS17, knock-in reporter) PMID:24278323; 1 more
- Mtus2: (TS15, RNA in situ) PMID:19806667; (TS17, RNA in situ) PMID:19806667
- Lef1: (TS19, RT-PCR) PMID:8898217; (TS18, immunohistochemistry) PMID:35552394; 2 more
- Msx1 (msh homeobox 1): (TS19, western) PMID:33080014; (TS17, RT-PCR) PMID:33080014; 25 more
- Firre: (TS19, RNA in situ) PMID:31723143; (TS17, RNA in situ) PMID:31723143
- Cdx1: (TS17, RNA in situ) PMID:34254395; (TS15, immunohistochemistry) PMID:7900985; 3 more
- Plxna4: (TS14, RNA in situ) PMID:42281473
- Tubb5 (tubulin, beta 5 class I): (TS17, RNA in situ) PMID:14720510
- Arid1a: (TS17, RNA in situ) PMID:21647563
- Gdf11: (TS15, RNA in situ) PMID:10075854; (TS18, RNA in situ) PMID:10075854; 3 more
- Calml4: (TS17, RNA in situ) PMID:26238476; (TS19, RNA in situ) PMID:26238476; 1 more
- Mir503hg: (TS15, RNA in situ) PMID:31784461; (TS17, RNA in situ) PMID:31784461
- Fgf18: (TS17, RNA in situ) PMID:9651520; (TS19, RT-PCR) PMID:33080014; 6 more
- Fbxo38: (TS17, RNA in situ) PMID:14729953
- Bod1l: (TS19, RNA in situ) PMID:31169497
- Gm31534: (TS19, RNA in situ) PMID:31299961
- Kirrel1: (TS17, RNA in situ) PMID:22205279; (TS15, RNA in situ) PMID:22205279; 1 more
- Tango2: (TS17, RT-PCR) PMID:14614146
- Adh7: (TS15, RNA in situ) PMID:8621625
- Hira: (TS17, RT-PCR) PMID:14614146; (TS17, immunohistochemistry) PMID:14614146
- Irx1: (TS19, RNA in situ) PMID:20408909
- Hs3st3b1: (TS17, RNA in situ) PMID:20510229
- Pknox2: (TS17, immunohistochemistry) PMID:12412021
- Tiparp: (TS17, RNA in situ) PMID:21156168
- A530021J07Rik: (TS19, RNA in situ) PMID:26238476
- Chrna1: (TS19, RNA in situ) PMID:18252226
- Slc35c1: (TS17, RNA in situ) PMID:26238476; (TS19, RNA in situ) PMID:26238476
- Hoxd10: (TS18, RNA in situ) PMID:8099045; (TS19, RNA in situ) PMID:8099045; 13 more
- Tead2: (TS16, RNA in situ) PMID:7629195
- Hoxc4: (TS17, RNA in situ) PMID:26238476; (TS15, RNA in situ) PMID:34254395; 1 more
- Fgf4: (TS19, RT-PCR) PMID:20962035; (TS19, RNA in situ) PMID:20920500; 4 more
- Twist2: (TS17, RNA in situ) PMID:7589808
- Kbtbd8: (TS19, RNA in situ) PMID:26238476; (TS17, RNA in situ) PMID:26238476
- Tmtc1: (TS19, RNA in situ) PMID:26238476; (TS17, RNA in situ) PMID:26238476
- Hottip: (TS17, RNA in situ) PMID:28384324
- Wnt11: (TS15, RNA in situ) PMID:8951078; (TS15, RNA in situ) PMID:35831952; 7 more
- Rttn: (TS15, knock-in reporter) PMID:11900971
- Tcf15: (TS17, RNA in situ) PMID:7729571
- Adap2: (TS19, RNA in situ) PMID:24711647
- Axin2: (TS19, knock-in reporter) PMID:18776145; (TS15, knock-in reporter) PMID:18776145; 2 more
- Sod1: (TS19, RNA in situ) PMID:17786570; (TS16, RNA in situ) PMID:17786570; 1 more
- Rab28: (TS19, RNA in situ) PMID:31169497
- Dixdc1: (TS15, RNA in situ) PMID:16378754
- Nedd4: (TS19, northern) PMID:10842081
- Sox8: (TS17, knock-in reporter) PMID:19638316
- Vangl2: (TS17, immunohistochemistry) PMID:16962386; (TS19, RT-PCR) PMID:26685160
- Hmgn1: (TS17, RNA in situ) PMID:16382150
- Rpa1: (TS19, immunohistochemistry) PMID:40834068
- Sparcl1: (TS17, RNA in situ) PMID:26238476; (TS19, RNA in situ) PMID:26238476
- Clstn2: (TS19, RNA in situ) PMID:26238476; (TS17, RNA in situ) PMID:26238476
- Meis1: (TS19, RNA in situ) PMID:23913823; (TS19, RNA in situ) PMID:26238476; 4 more
- Fmn1: (TS15, RNA in situ) PMID:9834182; (TS17, RNase protection) PMID:2612902
- Pdcd6ip: (TS19, RNA in situ) PMID:37573008; (TS17, RNA in situ) PMID:37573008; 1 more
- Mab21l2: (TS16, RNA in situ) PMID:10495284; (TS19, RNA in situ) PMID:24906020; 3 more
- Gnb1l: (TS17, RT-PCR) PMID:14614146; (TS17, RNA in situ) PMID:14614146
- Zbtb16: (TS15, RNA in situ) PMID:7623123; (TS15, immunohistochemistry) PMID:8541544
- Myf6: (TS15, RT-PCR) PMID:1374351; (TS19, RT-PCR) PMID:1374351; 1 more
- Gja1: (TS15, RNA in situ) PMID:9285645; (TS19, RNA in situ) PMID:9438343
- Med30: (TS17, RNA in situ) PMID:26238476; (TS19, RNA in situ) PMID:26238476
- Wnt16: (TS19, RNA in situ) PMID:35831952; (TS17, RNA in situ) PMID:35831952; 1 more
- Ramp2: (TS19, RNA in situ) PMID:26238476; (TS17, RNA in situ) PMID:26238476
- Tfap2a: (TS17, RNA in situ) PMID:17984226; (TS19, RNA in situ) PMID:1989904; 2 more
- Adgra2: (TS19, knock-in reporter) PMID:21282641
- Lzts2 (leucine zipper, putative tumor suppressor 2): (TS15, RNA in situ) PMID:21949185
- Trmt10c: (TS19, RNA in situ) PMID:26238476; (TS17, RNA in situ) PMID:26238476
- Mthfd1l: (TS15, RNA in situ) PMID:19948730
- Crabp2: (TS17, RNA in situ) PMID:7780180; (TS18, RNase protection) PMID:1334737
- Patz1: (TS17, RNA in situ) PMID:10669750
- Smad4: (TS19, immunohistochemistry) PMID:25641697
- Mapk1: (TS15, western) PMID:33080014; (TS17, immunohistochemistry) PMID:21384471; 3 more
- Brpf1: (TS16, knock-in reporter) PMID:24646517
- Pdlim3: (TS19, RNA in situ) PMID:26238476
- Cdh22: (TS17, RNA in situ) PMID:10398531
- Jazf1 (JAZF zinc finger 1): (TS19, RNA in situ) PMID:15509224
- Commd1: (TS15, RNA in situ) PMID:17371845
- Hoxa7: (TS17, RNA in situ) PMID:26238476; (TS19, RNA in situ) PMID:26238476
- Rxylt1: (TS19, RNA in situ) PMID:26238476; (TS17, RNA in situ) PMID:26238476
- Mtus1: (TS17, immunohistochemistry) PMID:24288149; (TS19, immunohistochemistry) PMID:24288149; 3 more
- Foxf2: (TS17, RNA in situ) PMID:26238476; (TS19, RNA in situ) PMID:26238476; 1 more
- Hoxa3 (homeobox A3): (TS15, RNA in situ) PMID:9895323
- Aprt: (TS19, RNA in situ) PMID:26238476; (TS17, RNA in situ) PMID:26238476
- Mthfd2: (TS15, RNA in situ) PMID:19948730
- Hand2 (heart and neural crest derivatives expressed 2): (TS16, RNA in situ) PMID:10804186; (TS16, RNA in situ) PMID:31422919; 26 more
- Aff3: (TS19, RNA in situ) PMID:18616733
- Mras: (TS19, RNA in situ) PMID:18977283
- A130014H13Rik: (TS19, RNA in situ) PMID:26238476
- Pbx1: (TS19, RNA in situ) PMID:26238476; (TS17, RNA in situ) PMID:26238476
- Fzd10: (TS19, RNA in situ) PMID:35831952; (TS15, RNA in situ) PMID:35831952; 1 more
- Irx4: (TS19, RNA in situ) PMID:20408909
- Hsf2: (TS17, western) PMID:9122205
- Mllt6 (myeloid/lymphoid or mixed-lineage leukemia; translocated to, 6): (TS17, knock-in reporter) PMID:21170927
- Maf: (TS17, RNA in situ) PMID:12381733
- Hoxd1: (TS18, RNA in situ) PMID:9342041; (TS17, RT-PCR) PMID:22872084
- Cdon: (TS19, western) PMID:36265686; (TS15, RNA in situ) PMID:10974670; 2 more
- Tfap2b: (TS17, RNA in situ) PMID:26277217; (TS17, RNA in situ) PMID:20510229; 2 more
- Meis2: (TS19, RNA in situ) PMID:26238476; (TS19, RNA in situ) PMID:25861444; 3 more
- Zic2: (TS17, RNA in situ) PMID:34254395; (TS15, RNA in situ) PMID:34254395; 1 more
- Sgk1: (TS19, RT-PCR) PMID:15944189; (TS18, RNA in situ) PMID:15944189
- Pcsk6: (TS17, RNA in situ) PMID:9291583
- Dgcr6: (TS17, RT-PCR) PMID:14614146
- Mapk3 (mitogen-activated protein kinase 3): (TS19, western) PMID:33080014; (TS15, western) PMID:33080014; 3 more
- Sp5: (TS16, RNA in situ) PMID:11071760
- Wif1: (TS17, RNA in situ) PMID:19185060
- Comt: (TS17, RT-PCR) PMID:14614146; (TS17, immunohistochemistry) PMID:14614146
- Sulf2: (TS19, knock-in reporter) PMID:17593974; (TS17, knock-in reporter) PMID:17593974
- Sox11: (TS19, RNA in situ) PMID:9632656; (TS17, RNA in situ) PMID:9632656
- Evc2: (TS18, RNA in situ) PMID:12136126
- Pus7l: (TS17, RNA in situ) PMID:26238476; (TS19, RNA in situ) PMID:26238476
- Gdnf: (TS17, RNA in situ) PMID:8854889; (TS19, RNA in situ) PMID:8854889
- Mbnl3: (TS15, RNA in situ) PMID:12915312
- Mef2c: (TS19, RNA in situ) PMID:8026334
- Slc26a11: (TS17, RNA in situ) PMID:26238476; (TS19, RNA in situ) PMID:26238476
- Cdc45: (TS17, RT-PCR) PMID:14614146; (TS15, RNA in situ) PMID:10051334
- Neurl1a: (TS17, RNA in situ) PMID:11997106
- P3h2: (TS19, RNA in situ) PMID:19652424
- Foxc2: (TS19, RNA in situ) PMID:10364424
- Hoxd3: (TS18, RNA in situ) PMID:9342041; (TS17, RT-PCR) PMID:22872084
- Lrp4: (TS15, RNA in situ) PMID:16207730; (TS15, RNA in situ) PMID:16434236
- Sdk2: (TS19, RNA in situ) PMID:26238476; (TS17, RNA in situ) PMID:26238476
- Lhx8: (TS17, RT-PCR) PMID:14614146
- Crabp1: (TS17, RNA in situ) PMID:7780180; (TS17, immunohistochemistry) PMID:7780180; 4 more
- Ano1: (TS17, RNA in situ) PMID:17911046
- Med15: (TS17, RNA in situ) PMID:11414760; (TS19, RNA in situ) PMID:11414760; 2 more
- Rdh10: (TS15, RNA in situ) PMID:17849458; (TS17, RNA in situ) PMID:17473173
- Shh (sonic hedgehog signaling molecule): (TS16, RNA in situ) PMID:10804186; (TS16, RNA in situ) PMID:9834182; 61 more
- Chmp2a: (TS15, RNA in situ) PMID:37573008; (TS19, RNA in situ) PMID:37573008; 1 more
- Lmbr1: (TS19, northern) PMID:10945466; (TS18, northern) PMID:10945466
- Rbp1: (TS18, RNase protection) PMID:1334737
- Lztr1: (TS15, RNA in situ) PMID:14613977
- Mnd1: (TS17, RNA in situ) PMID:26238476; (TS19, RNA in situ) PMID:26238476
- Prokr2: (TS19, RNA in situ) PMID:26238476; (TS17, RNA in situ) PMID:26238476
- Fam181b: (TS17, RNA in situ) PMID:26238476; (TS16, RNA in situ) PMID:26407640; 4 more
- Fzd6: (TS17, RNA in situ) PMID:35831952; (TS19, RNA in situ) PMID:35831952; 2 more
- Lin28a (lin-28 homolog A): (TS15, RNA in situ) PMID:20179095; (TS15, RNA in situ) PMID:34254395; 1 more
- Rian: (TS19, RNA in situ) PMID:21305344; (TS19, RNA in situ) PMID:21855964; 2 more
- Arvcf: (TS17, RT-PCR) PMID:14614146; (TS17, RNA in situ) PMID:14614146
- Asf1a: (TS17, RNA in situ) PMID:26238476; (TS19, RNA in situ) PMID:26238476
- Lmx1b: (TS19, knock-in reporter) PMID:15562281; (TS19, RNA in situ) PMID:24146773; 3 more
- Kit: (TS19, RNA in situ) PMID:26238476; (TS15, RNA in situ) PMID:1699718; 2 more
- Ptn: (TS17, RNA in situ) PMID:19833155
- Six2: (TS17, RNA in situ) PMID:23499659; (TS18, RNA in situ) PMID:23499659; 1 more
- Msi2: (TS19, RNA in situ) PMID:26238476; (TS17, RNA in situ) PMID:26238476; 1 more
- Tbx3: (TS19, RNA in situ) PMID:26238476; (TS17, RNA in situ) PMID:16989801; 5 more
- Tgfb1: (TS19, RT-PCR) PMID:1374351; (TS17, RT-PCR) PMID:1374351; 2 more
- Pdgfa: (TS19, RNA in situ) PMID:1451656
- Meox1: (TS19, RNA in situ) PMID:21156168
- Gdf5: (TS19, RNA in situ) PMID:9012517
- Mrpl23: (TS17, RNA in situ) PMID:26238476; (TS19, RNA in situ) PMID:26238476
- Cytl1: (TS19, RT-PCR) PMID:17644814
- Nfe2l3: (TS19, RNA in situ) PMID:26238476; (TS17, RNA in situ) PMID:26238476
- Vegfd: (TS15, RNA in situ) PMID:9622638; (TS19, RNA in situ) PMID:12559492; 1 more
- Fgfr2: (TS15, RNA in situ) PMID:14517998
- Tle3: (TS17, RNA in situ) PMID:34254395; (TS15, RNA in situ) PMID:34254395; 1 more
- Mllt3: (TS19, RNA in situ) PMID:27019111
- Col23a1: (TS19, RNA in situ) PMID:26238476; (TS17, RNA in situ) PMID:26238476
- Snai2: (TS15, RNA in situ) PMID:9671584; (TS19, northern) PMID:16169709
- Asxl1: (TS17, RNA in situ) PMID:16412590; (TS18, RNA in situ) PMID:16412590
- Plagl2: (TS15, RNA in situ) PMID:16193498; (TS17, RNA in situ) PMID:16193498
- Txnrd2: (TS17, RT-PCR) PMID:14614146
- Mab21l1: (TS17, RNA in situ) PMID:10349626
- Acta1: (TS19, immunohistochemistry) PMID:1893870
- Dach1: (TS17, RNA in situ) PMID:9651501; (TS19, RNA in situ) PMID:11025202; 3 more
- Wnt9b: (TS15, RNA in situ) PMID:35831952; (TS19, RNA in situ) PMID:35831952; 1 more
- Arl6: (TS19, RNA in situ) PMID:26238476; (TS17, RNA in situ) PMID:26238476
- Mir500: (TS16, RNA in situ) PMID:16566924
- Tenm3: (TS15, RNA in situ) PMID:12915301; (TS17, RNA in situ) PMID:12915301
- Sall4: (TS17, RNA in situ) PMID:26238476; (TS17, RNA in situ) PMID:34254395; 4 more
- Myod1: (TS17, RT-PCR) PMID:1374351; (TS19, immunohistochemistry) PMID:25217815; 14 more

Further genes annotated to more specific terms (192):
9530018H14Rik, Abl1, Adamts3, Adamts9, Anxa5, Arhgap31, Arid5b, Atf7ip, Bad, Bambi, Bid, Bin1, Bmper, Btg1, Casp14, Casp4, Casp8, Ccn4, Cd40, Cd44, Cdh1, Cdh11, Cdh2, Cdh3, Cdkn1a,
Cenpf, Chrdl1, Chst11, Cideb, Cirsr, Cited1, Cited4, Col3a1, Cpa2, Ctnnb1, Cux2, Cxcl12, Cxcl14, Daam1, Daam2, Dact1, Dact3, Dapk1, Dbx2, Dcc, Des, Disp1, Dkk1, Dkk2, Dkk3,
Dlx3, Dlx4, Dlx6, Dpp8, Ebf1, Ebf2, Edar, Edn3, Efna3, Efna5, Egfr, Elk3, Ell2, Emx1, Enpp1, Enpp2, Epha2, Esyt3, Etl4, Fas, Fasl, Fgf17, Fgf20, Fgf3, Fgfr3,
Fn1, Fndc3a, Foxc1, Foxk1, Fras1, Fstl1, Gadd45a, Glis3, Gpc4, Gtf2ird1, Hand1, Hand2os1, Hibadh, Hoxc10, Hoxc11, Hoxc12, Hoxc13, Hoxc9, Hs6st1, Hs6st2, Id2, Igdcc4, Igfbp4, Igsf9, Irf6,
Isl2, Itga1, Itga3, Itga5, Itgb1, Itgb4, Jag2, Jtb, Kcnh2, Kirrel3, Klf4, Klf6, Kremen1, Krt36, Lama1, Lama5, Lbh, Llgl2, Lmx1a, Lrrtm1, Lrrtm4, Lsr, Matn4, Mbd2, Meox2,
Mia3, Mid1ip1, Mir140, Mir214, Mycl, Myh2, Mylpf, Naip1, Nav2, Nes, Nod1, Notch1, Notum, Nrp2, Ntn1, Pcdh19, Pclaf, Pcsk5, Pdlim1, Peg3, Pitrm1, Plpp3, Plxdc2, Por, Prickle1,
Ptprv, Ripk1, Robo1, Rprm, Satb2, Selenon, Sf3b4, Sik1, Six4, Smad1, Smad5, Smad9, Snap91, Snd1, Sp6, Sp8, Spred2, Srgn, Tax1bp1, Tceal8, Tcerg1, Tead3, Tgfb2, Tle2, Tle4,
Tmem26, Tnfrsf19, Tnfrsf1a, Tnfsf12, Traf3, Trp53, Trp73, Tspan5, Vegfa, Wwc1, Wwtr1, Yaf2, Zbtb18, Zfp326, Zic5, Zim1, Zscan10

Structure: forelimb bud
Identifier: EMAPA:16406
Parent terms: is a limb bud
Child terms with annotated genes: forelimb bud ectoderm (207); forelimb bud mesenchyme (312); future arm (41); handplate (164)
